Parkinsonism
Rattus norvegicus, Rat Genome Database disease ontology annotations

A movement disorder that is characterized by disturbances of balance, gait and posture.

Identifier: DOID:0080855
Synonyms: autosomal dominant juvenile Parkinson disease; autosomal dominant juvenile parkinsonism; Autosomal Recessive Juvenile Parkinson Disease; Autosomal Recesssive Juvenile Parkinsonism; Chromosome 6 Linked Autosomal Recessive Parkinsonism; EPDF
Parent terms: is a movement disease; is a basal ganglia disease
Child terms with annotated genes: Perry syndrome (2); X-linked female-restricted neurodegenerative disorder with Parkinsonism and cognitive impairment (1); vascular Parkinsonism (6); X-linked parkinsonism-spasticity syndrome (1); Lewy body dementia (39); secondary Parkinson disease (18); Parkinson's disease (275); PARKINSONISM WITH POLYNEUROPATHY (1)
Evidence codes: IDA direct assay; IEP expression pattern; IMP mutant phenotype; ISO sequence orthology; ISS sequence or structural similarity

Genes annotated directly (148):
- Abat (4-aminobutyrate aminotransferase): treatment, IEP PMID:22634324
- Abcc8 (ATP binding cassette subfamily C member 8): IEP PMID:15857625
- Abcc9 (ATP binding cassette subfamily C member 9): IEP PMID:15857625
- Adcyap1 (adenylate cyclase activating polypeptide 1): IDA PMID:16888218
- Aldh1a1 (aldehyde dehydrogenase 1 family, member A1): ISO from CTD PMID:25045800
- Aldh1a2 (aldehyde dehydrogenase 1 family, member A2): ISO from CTD PMID:25045800
- Ang (angiogenin): ISO PMID:21091473
- Apaf1 (apoptotic peptidase activating factor 1): treatment, ISO PMID:11535810
- Aqp4 (aquaporin 4): severity, ISO PMID:21255222
- Arsa (arylsulfatase A): ISO from ClinVar PMID:11777924
- Asah1 (N-acylsphingosine amidohydrolase 1): ISO from ClinVar PMID:25741868
- Atm (ATM serine/threonine kinase): ISO from ClinVar PMID:23807571
- Atp13a2 (ATPase cation transporting 13A2): ISO from CTD PMID:23046578
- Atp1a3 (ATPase Na+/K+ transporting subunit alpha 3): ISO from CTD PMID:15260953
- Bad (BCL2-associated agonist of cell death): IDA PMID:23251488
- Bdnf (brain-derived neurotrophic factor): treatment, ISO PMID:16018990
- Becn1 (beclin 1): ISO PMID:19864570 | treatment, IEP PMID:25424835
- Bsn (bassoon (presynaptic cytomatrix protein)): ISO from ClinVar PMID:25741868
- C1h19orf12 (similar to human chromosome 19 open reading frame 12): ISO from ClinVar PMID:25741868
- Casp3 (caspase 3): treatment, IDA PMID:28881616; IEP PMID:27016191; ISO PMID:28338241
- Casp9 (caspase 9): treatment, IEP PMID:26612350
- Ccl4 (C-C motif chemokine ligand 4): ISO PMID:17258864
- Chrnb2 (cholinergic receptor nicotinic beta 2 subunit): ISO from ClinVar PMID:26467025
- Cnr1 (cannabinoid receptor 1): IMP PMID:19414037
- Comt (catechol-O-methyltransferase): IMP PMID:15698633
- Cp (ceruloplasmin): ISO from ClinVar PMID:16629161
- Csf1r (colony stimulating factor 1 receptor): ISO from ClinVar PMID:22197934
- Csf2 (colony stimulating factor 2): IDA PMID:21291297
- Cx3cl1 (C-X3-C motif chemokine ligand 1): IEP PMID:19368990
- Cx3cr1 (C-X3-C motif chemokine receptor 1): IMP PMID:19368990
- Cyp1a1 (cytochrome P450, family 1, subfamily a, polypeptide 1): ISO PMID:18374908
- Dctn1 (dynactin subunit 1): ISO from CTD PMID:19136952; ISO from ClinVar PMID:25741868
- Ddc (dopa decarboxylase): ISO from CTD PMID:16269145
- Drd2 (dopamine receptor D2): IDA PMID:22126770; ISO from CTD PMID:12476322
- Drd3 (dopamine receptor D3): IMP PMID:12535962
- Egfr (epidermal growth factor receptor): IEP PMID:15857400
- En1 (engrailed homeobox 1): ISO PMID:17015829
- En2 (engrailed homeobox 2): ISO PMID:17015829
- Eno2 (enolase 2): IEP PMID:17532790
- Esr1 (estrogen receptor 1): IDA PMID:21420980
- Etfdh (electron transfer flavoprotein dehydrogenase): ISO from ClinVar PMID:16510302
- Fgf2 (fibroblast growth factor 2): treatment, ISO PMID:27228974
- Fkbp1a (FKBP prolyl isomerase 1A): IEP PMID:17877381
- Gapdh (glyceraldehyde-3-phosphate dehydrogenase): ISO from CTD PMID:29886133
- Gba1 (glucosylceramidase beta 1): ISO from ClinVar PMID:10079102; ISO from CTD PMID:25881142 | severity, ISO PMID:20838799
- Gch1 (GTP cyclohydrolase 1): treatment, IMP PMID:16708545; IMP PMID:25592335; ISO PMID:12451130; 2 more
- Gdnf (glial cell derived neurotrophic factor): IDA PMID:21865882; IEP PMID:22186119; ISO from CTD PMID:12213621 | treatment, IDA PMID:21147986; ISO PMID:16018990; ISO PMID:27286696; 1 more
- Gfra1 (GDNF family receptor alpha 1): IEP PMID:12210101; IMP PMID:21865882
- Gfra2 (GDNF family receptor alpha 2): IEP PMID:12210101
- Gja1 (gap junction protein, alpha 1): treatment, IDA PMID:23783886
- Gnal (G protein subunit alpha L): ISO PMID:22539851
- Grid2 (glutamate ionotropic receptor delta type subunit 2): ISO from ClinVar PMID:25741868
- Grm8 (glutamate metabotropic receptor 8): IDA PMID:22546615
- Gsk3a (glycogen synthase kinase 3 alpha): IEP PMID:18805403
- Gsr (glutathione-disulfide reductase): ISO from CTD PMID:22721943 | treatment, IEP PMID:20951685
- Gtpbp3 (GTP binding protein 3): ISO from ClinVar PMID:25741868
- Hmox1 (heme oxygenase 1): treatment, IEP PMID:24169105
- Hspa1a (heat shock protein family A (Hsp70) member 1A): ISO PMID:15585408
- Hspa1b (heat shock protein family A (Hsp70) member 1B): ISO PMID:15585408
- Hspa9 (heat shock protein family A (Hsp70) member 9): IEP PMID:21542017
- Htra2 (HtrA serine peptidase 2): ISO from CTD PMID:26558463
- Il1b (interleukin 1 beta): IMP PMID:17520785
- Ireb2 (iron responsive element binding protein 2): treatment, IEP PMID:29595455
- Kcna2 (potassium voltage-gated channel subfamily A member 2): ISO from ClinVar PMID:28492532
- Kcnj11 (potassium inwardly-rectifying channel, subfamily J, member 11): IEP PMID:15857625
- Kcnj8 (potassium inwardly-rectifying channel, subfamily J, member 8): IEP PMID:15857625
- Lrrk2 (leucine-rich repeat kinase 2): ISO from ClinVar PMID:15541309; ISO PMID:20729864; ISO from CTD PMID:23046578
- Lrsam1 (leucine rich repeat and sterile alpha motif containing 1): ISO from ClinVar PMID:25741868
- Lyn (LYN proto-oncogene, Src family tyrosine kinase): IEP PMID:16529858
- Manf (mesencephalic astrocyte-derived neurotrophic factor): ISO PMID:19641128
- Mapk8 (mitogen-activated protein kinase 8): treatment, IDA PMID:20581854
- Mapt (microtubule-associated protein tau): ISO from ClinVar; ISO from CTD PMID:10802785 | treatment, IDA PMID:27228974
- Med13 (mediator complex subunit 13): ISO from ClinVar PMID:25741868
- Mettl3 (methyltransferase 3, N6-adenosine-methyltransferase complex catalytic subunit): ISS from MouseDO
- Mmp3 (matrix metallopeptidase 3): treatment, IEP PMID:22498097
- Mmp9 (matrix metallopeptidase 9): treatment, ISO PMID:15075439
- mt-Co1 (cytochrome c oxidase I, mitochondrial): IEP PMID:17148469
- Mtor (mechanistic target of rapamycin kinase): treatment, ISO PMID:20089925
- Naa15 (N(alpha)-acetyltransferase 15, NatA auxiliary subunit): ISO from ClinVar PMID:25741868
- Ndufs3 (NADH:ubiquinone oxidoreductase core subunit S3): IEP PMID:20403401
- Nfkb2 (nuclear factor kappa B subunit 2): IMP PMID:18534259
- Ngf (nerve growth factor): ISO from CTD PMID:19694610 | treatment, IEP PMID:20581854
- Ngfr (nerve growth factor receptor): treatment, IEP PMID:20581854
- Nos1 (nitric oxide synthase 1): IEP PMID:23967645
- Npc1 (NPC intracellular cholesterol transporter 1): ISO from ClinVar PMID:25741868
- Nr4a2 (nuclear receptor subfamily 4, group A, member 2): treatment, IEP PMID:31408200
- Ntrk1 (neurotrophic receptor tyrosine kinase 1): treatment, IDA PMID:20581854
- Ntrk2 (neurotrophic receptor tyrosine kinase 2): treatment, IDA PMID:27019033
- Nus1 (NUS1 dehydrodolichyl diphosphate synthase subunit): ISO from ClinVar PMID:25741868
- Pah (phenylalanine hydroxylase): ISO from ClinVar PMID:10479481
- Park7 (Parkinsonism associated deglycase): IEP PMID:22710069; IMP PMID:24969022; ISO from CTD PMID:23046578 | treatment, IDA PMID:22041943; IMP PMID:18373560; ISO PMID:16860563
- Parp1 (poly (ADP-ribose) polymerase 1): ISO from CTD PMID:17640816
- Pde1b (phosphodiesterase 1B): IEP PMID:15305867
- Pdgfrb (platelet derived growth factor receptor beta): ISO from ClinVar PMID:25741868
- Pdyn (prodynorphin): ISO from CTD PMID:9930741 | disease progression, IEP PMID:26113400
- Pink1 (PTEN induced kinase 1): IMP PMID:24969022; ISO from CTD PMID:11254447; ISO from ClinVar PMID:24033266
- Pla2g6 (phospholipase A2 group VI): ISO from ClinVar PMID:18414213
- Plxna1 (plexin A1): ISO from ClinVar PMID:25741868
- Pnoc (prepronociceptin): ISO from CTD PMID:26687234
- Polg (DNA polymerase gamma, catalytic subunit): ISO from CTD PMID:17923349
- Ppargc1a (PPARG coactivator 1 alpha): ISO PMID:21376232; ISO PMID:22040668; ISO PMID:22246294
- Prkcd (protein kinase C, delta): ISO from CTD PMID:15681813
- Prkn (parkin RBR E3 ubiquitin protein ligase): ISO from CTD PMID:10072423; ISO from ClinVar PMID:10072423
- Prkra (protein activator of interferon induced protein kinase EIF2AK2): ISO from CTD PMID:18243799
- Prl (prolactin): ISO from CTD PMID:240179
- Ptgs2 (prostaglandin-endoperoxide synthase 2): IDA PMID:16781689; ISO PMID:15306248; ISO PMID:21376018
- Ptrhd1 (peptidyl-tRNA hydrolase domain containing 1): ISO from ClinVar PMID:27134041
- Ranbp2 (RAN binding protein 2): severity, ISO PMID:22821000
- Rela (RELA proto-oncogene, NF-kB subunit): IMP PMID:18534259
- Ret (ret proto-oncogene): IEP PMID:12210101
- Rgs4 (regulator of G-protein signaling 4): treatment, ISO PMID:25844489
- Rgs9 (regulator of G-protein signaling 9): IEP PMID:20561938; ISO PMID:18160641 | treatment, IEP PMID:21963945
- Rlim (ring finger protein, LIM domain interacting): ISO from ClinVar PMID:25741868
- Rtn4ip1 (reticulon 4 interacting protein 1): ISO from ClinVar PMID:28492532
- Scn4a (sodium voltage-gated channel alpha subunit 4): ISO from ClinVar PMID:1310898
- Shh (sonic hedgehog signaling molecule): treatment, IMP PMID:25030123
- Slc11a2 (solute carrier family 11 member 2): IEP PMID:20125122; IMP PMID:19011085; ISO PMID:19011085
- Slc17a8 (solute carrier family 17 member 8): IEP PMID:17435391
- Slc18a2 (solute carrier family 18 member A2): ISO from CTD PMID:16269145
- Slc30a10 (solute carrier family 30, member 10): ISO from CTD PMID:26220508
- Slc6a1 (solute carrier family 6 member 1): ISO from ClinVar PMID:22495306
- Slc6a3 (solute carrier family 6 member 3): IEP PMID:15680936
- Slc6a4 (solute carrier family 6 member 4): IEP PMID:20447560
- Snca (synuclein alpha): ISO from ClinVar; ISO PMID:15147505; ISO PMID:15499605; 1 more
- Sncg (synuclein, gamma): ISO PMID:15147505
- Spg11 (SPG11 vesicle trafficking associated, spatacsin): ISO from ClinVar PMID:25741868
- Src (SRC proto-oncogene, non-receptor tyrosine kinase): IDA PMID:16529858
- Stk4 (serine/threonine kinase 4): ISO from ClinVar PMID:22174160
- Synj1 (synaptojanin 1): ISO from ClinVar PMID:23804563
- Taldo1 (transaldolase 1): ISO from ClinVar PMID:25741868
- Tardbp (TAR DNA binding protein): ISO from ClinVar PMID:18309045
- Tfam (transcription factor A, mitochondrial): ISO PMID:22040668
- Tgm6 (transglutaminase 6): ISO from ClinVar PMID:22162184
- Th (tyrosine hydroxylase): IEP PMID:20561938; ISO from CTD PMID:11246459 | susceptibility, ISO PMID:7814018 | treatment, ISO PMID:23831692
- Tlk2 (tousled-like kinase 2): ISO from ClinVar PMID:28492532
- Tmc1 (transmembrane channel-like 1): ISO from ClinVar PMID:24033266
- Tnf (tumor necrosis factor): treatment, ISO PMID:21831964; ISO PMID:28338241
- Tnfrsf13b (TNF receptor superfamily member 13B): ISO from ClinVar PMID:17697196
- Tnfrsf1b (TNF receptor superfamily member 1B): treatment, ISO PMID:21831964
- Tuba4a (tubulin, alpha 4A): ISO from ClinVar PMID:25741868
- Tyrobp (transmembrane immune signaling adaptor Tyrobp): ISO from ClinVar PMID:17576681
- Ucn (urocortin): IDA PMID:21362449
- Vdac1 (voltage-dependent anion channel 1): ISO PMID:24825319
- Vhl (von Hippel-Lindau tumor suppressor): IDA PMID:20302395
- Vip (vasoactive intestinal peptide): IMP PMID:15808913
- Vps13a (vacuolar protein sorting 13 homolog A): ISO from ClinVar PMID:25741868
- Vps35 (VPS35 retromer complex component): ISO from ClinVar PMID:21763482
- Wac (WW domain containing adaptor with coiled-coil): ISO from ClinVar PMID:25741868

Genes annotated directly: ISO from ClinVar (7):
Grn, mt-Nd4, Ash1l, Afg3l2, Tcf4, Fbxl4, Hnrnpu

Further genes annotated to more specific terms (235):
Ndufv2, Nr4a1, Rrn3, Psap, Gstt1, Nat2, Wars2, Mapk1, Cnr2, Slc39a14, Apoe, mt-Nd1, Drd5, Igf1r, Bche, Lpcat1, Hspa4, Bst1, Mir155, Gak, Spr, Ephx1, Np4, L1cam, Vps13c,
Hnmt, Dnajc13, Ndufs1, Fbp1, Grk5, Erbb2, Rpl14, Grm5, Optn, Nefl, Maob, RT1-Db1, Pink1<em1Sage>, mt-Nd6, Esr2, Uchl1, Akt1, Gsk3b, Drd1, Nqo1, Ccr1, Mtfp1, Mtrr, Tmem230, Sod2,
Abl1, Ndufb8, Cast, Vwa8, Abcb1a, Dbn1, Map2, Elk1, Atg7, Rps8, Atxn2, Septin14, Igf2r, mt-Nd2, Aqp9, Anxa5, Ntsr1, Gsto1, Chchd2l2, Il17a, Mir132, Vdr, Adarb2, Ddit4, Phactr2,
Gfap, Gsta4, Map3k5, Crp, Sncaip, Gsto2, Ppp2ca, Nqo2, Insr, Aldh2, Notch3, Hspa8, Mir301a, Ptn, Trpm2, Septin4, Cacna1g, Mir34b, Gjb3, Arpc3, Twnk, Tbp, Chrna7, Ogg1, Cck,
Mapk3, Ins2, Cyp2e1, Fbxo7, Mir210, Draxin, Dnajc6, Grk6, Cripto, Ager, Pcna, Ptpa, Fmc1, Mag, Fcer2, Slc38a2, Sdha, Uqcrc1, Chchd2, Gatad2b, Trpm7, Mir19b1, Tcn2, Nox1, Rab32,
Slc9a6, Afdn, Nectin2, Park7<em1Sage>, Gata1, Chrna4, Hsf1, B2m, Eif4g1, RT1-Da, Lep, Cox10, Tuba8, Col19a1, Dlg4, Gdf5, Nedd8, Cntnap2, Ceacam6, Gigyf2, Bag5, Grk3, Dlg1, Adh7, Ache,
Igf2, Rpl6, Ptgis, Gjc2, Nos2, Apoa1, mt-Nd5, Pon1, Mthfr, Fgb, Hcn3, Ddr2, Hmgcr, Htt, Mir34c, Ndufa13, Klk6, Hbb-b1, Kcnn2, Nanog, Dbh, Ndufs4, Mir29b1, Vcp, Ace,
A2m, Htr1a, Hbg1, Axin2, Gopc, Aif1, Nr4a1m1Mcwi, Crh, Mir1, Egf, Rgs2, Podxl, Atp6ap2, Gstm1, Atxn3, Tnk2, Tnr, Hfe, Fez1, Edn1, Dnajb6, Gpr37, Minar2, mt-Nd3, Mta1,
Hgf, Chrnb3, Penk, Pitx3, Creb1, Serpinf1, Eif2ak2, Ncapg2, Mir106a, Rpl23a, Fas, Hspd1, Mir21, Cyp2d4, Adcy5, Grk2, Mir181c, Agtr1a, Epo, Faslg, Kcnj4, Ccn2, mt-Atp6, Adh1c, Mir22,
Il6, Gstp1, Gamt, Sod1, Dnm1l, S100b, Ppp1r9b, Maoa, Srrm2, Sncb
